Relations of Homo sapiens IDS in MSigDB transcription factor motif sets, through Pathway Commons

IDS has its expression controlled by JUN; NFE2; NFE2L2; RFX1.